GO term: SNAP receptor activity
Species: Xenopus laevis
Database: Gene Ontology annotations
Description: Acting as a marker to identify a membrane and interacting selectively with one or more SNAREs on another membrane to mediate membrane fusion.
Identifier: GO:0005484
Synonyms: SNARE
Parent terms: is a protein-macromolecule adaptor activity; part of fusogenic activity
Aspect: molecular function
Evidence codes: IEA electronic annotation

Genes annotated directly: enables, IEA (26):
bnip1.L, bnip1.S, gosr2.L, gosr2.S, sec22b.L, sec22b.S, stx11.L, stx11.S, stx12.L, stx16.L, stx16.S, stx18.L, stx18.S, stx1a.L, stx1b.L, stx2.L, stx3.L, stx4.L, stx5.L, stx5.S, stx6.L, stx6.S, vti1a.L, vti1a.S, vti1b.S,
XB5896658.S
